Organism: Homo sapiens
Source: Probes & Drugs

Targets (16):
- ALDH1A1 (aldehyde dehydrogenase 1 family member A1): biochemical pActivity 5.8
- ALOX12 (arachidonate 12-lipoxygenase, 12S type): biochemical pActivity 4.7
- FBXO3 (F-box protein 3): biochemical pActivity 4.65
- FFP: biochemical pActivity 5.0
- FTL (ferritin light chain): biochemical pActivity 4.65
- HPGD (15-hydroxyprostaglandin dehydrogenase): biochemical pActivity 5.45
- KDM4E (lysine demethylase 4E): biochemical pActivity 4.9
- KMT2A (lysine methyltransferase 2A): biochemical pActivity 4.5
- MAPT (microtubule associated protein tau): biochemical pActivity 4.9
- MEN1 (menin 1): biochemical pActivity 4.5
- MPI (mannose phosphate isomerase): biochemical pActivity 5.36
- PMM2 (phosphomannomutase 2): biochemical pActivity 4.01
- RORC (RAR related orphan receptor C): biochemical pActivity 4.53
- TGR: biochemical pActivity 4.25
- TIMM10 (translocase of inner mitochondrial membrane 10): biochemical pActivity 5.2
- TIMM23 (translocase of inner mitochondrial membrane 23): biochemical pActivity 5.42

Compound: PD226198
